# MP_DILATED_KIDNEY_COLLECTING_DUCT

Organism: Mus musculus
Source: MSigDB 2026.2.Mm, Mammalian Phenotype Ontology

stretched or widened aperture of the luminal space of one or more of the kidney collecting ducts

Members (25):
Agt, Akr1b1, Aqp2, Arhgdia, Cntrl, Col4a1, Dchs1, Dlg1, Dlg5, Dzip1l, Egfr, Foxd1, Fryl, Grn, Invs, Mks1, Mocos, Nek8, Nphp3, Pcca, Sctr, Slc4a4, Umod, Uox, Vamp8

Exact source: MP:0004860
